GO term: tRNA modification
Species: Candida albicans SC5314
Database: Gene Ontology annotations
Description: The covalent alteration of one or more nucleotides within a tRNA molecule to produce a tRNA molecule with a sequence that differs from that coded genetically.
Identifier: GO:0006400
Parent terms: is a tRNA processing; is a RNA modification
Child terms with annotated genes: tRNA wobble base modification (18); tRNA dihydrouridine synthesis (1); tRNA threonylcarbamoyladenosine modification (4); charged-tRNA amino acid modification (2); tRNA methylation (18); tRNA pseudouridine synthesis (2); wybutosine biosynthetic process (4); tRNA thio-modification (7); tRNA acetylation (1); cyclic threonylcarbamoyladenosine biosynthetic process (1); mitochondrial tRNA modification (4)
Aspect: biological process
Evidence codes: IBA biological aspect of ancestor; IEA electronic annotation

Genes annotated directly (2):
- CAALFM_C404810CA (tRNA (guanine46-N7)-methyltransferase): acts upstream of or within, IEA
- CAALFM_C200820WA (uncharacterized protein): acts upstream of or within, IEA

Genes annotated directly: involved in, IBA (6):
CAALFM_C700130WA, CAALFM_C702340CA, CAALFM_C109390WA, CAALFM_C703990CA, CAALFM_C403140CA, PUS4

Further genes annotated to more specific terms (42):
- CAALFM_C403730CA (tRNA (guanine) methyltransferase)
- CAALFM_CR03160WA (tRNA methyltransferase)
- TRM1 (tRNA (guanine26-N2)-dimethyltransferase)
- CAALFM_C210820CA (tRNA methylation protein)
- HMA1
- CAALFM_C108140WA (uncharacterized protein)
- BUD32
- CAALFM_CR04240CA (ribosome biosynthesis protein)
- CAALFM_C400810CA (putative N(6)-L-threonylcarbamoyladenine synthase)
- NCS2 (Ncs2p)
- CAALFM_C406290WA (chromatin DNA-binding EKC/KEOPS complex subunit)
- CAALFM_C201510CA (tRNA(adenine34) deaminase)
- CAALFM_C209960WA (thiosulfate sulfurtransferase)
- CAALFM_C101150CA (tRNA methyltransferase)
- CAALFM_CR00670CA (tRNA:m4X modification enzyme)
- TRM12 (Trm12p)
- ABP140 (Abp140p)
- CAALFM_C500620WA (uncharacterized protein)
- CAALFM_CR04300WA (tRNA (cytosine-5-)-methyltransferase)
- CAALFM_C403830WA (tRNA (guanosine(18)-2'-O)-methyltransferase)
- CAALFM_C112570CA (Elongator subunit)
- TRM9 (tRNA (carboxymethyluridine(34)-5-O)-methyltransferase)
- CAALFM_C111160CA (ubiquitin-related modifier)
- CAALFM_CR08940WA (tRNA 1-methyladenosine methyltransferase subunit)
- CAALFM_C602350CA (pseudouridine synthase)
- FMT1 (methionyl-tRNA formyltransferase)
- UBA4 (Uba4p)
- ELP3 (Elongator subunit)
- CAALFM_C602290CA (putative tRNA 4-demethylwyosine synthase)
- KTI12 (Kti12p)
- CAALFM_C401500WA (uncharacterized protein)
- SPL1 (Spl1p)
- CAALFM_C104530CA (tRNA (uracil) methyltransferase)
- CAALFM_C604530CA (uncharacterized protein)
- MTO1 (tRNA modification protein)
- CAALFM_C206480WA (tRNA (guanine(9)-N(1))-methyltransferase)
- CAALFM_C501610WA (pseudouridine synthase)
- SMM1 (Smm1p)
- CAALFM_C307400WA (tRNA methyltransferase)
- CAALFM_C604510CA (uncharacterized protein)
- RIT1 (tRNA A64-2'-O-ribosylphosphate transferase)
- CAALFM_C114330WA (tRNA-5-taurinomethyluridine 2-sulfurtransferase)
